# catecholaminergic neuron

Organism: Homo sapiens
Source: Harmonizome dataset TISSUES Text-mining Tissue Protein Expression Evidence Scores
Set type: tissue
Association: protein-tissue associations from automated text-mining of biomedical literature
Measurement: association by text-mining

Neuron activated by or secreting catecholamines. (BRENDA Tissue and Enzyme Source Ontology, BTO_0004033)

Genes (97):
TH, DBH, PNMT, FOS, DDC, SSPOP, NPY, CHAT, MAOB, TAC1, GCH1, CRH, SLC18A2, ANKRD23, MAOA, SLC17A6, AQP9, TPH1, MARCHF7, PHOX2A, NGF, GAD2, GDNF, VIP, POMC,
NTS, ADRA2A, NPS, DNAJA2, GAL, TRH, SST, SNCB, HAND2, TACR1, RESP18, SLC6A2, CCK, GPR37, ADRA2C, ACHE, EDN3, IGKV1-17, NR4A2, GNRH1, AQP4, DDT, RPGRIP1, PITX3, BBS4,
CRHR1, GHRH, TUBA1C, PRKN, CALB1, CNST, MECP2, SKAP2, GHRL, SLC18A3, TAAR1, RCHY1, HTR1A, BDNF, RCOR1, PORCN, TPPP, GIN1, PCBD1, BSCL2, CDC27, PDYN, CHRM4, REXO2, OPRM1,
LINGO1, P2RX2, TYR, CREB1, NEFM, NTRK3, MAP1B, ESR1, AGPAT2, APP, IARS1, ELSPBP1, STK38, GLP1R, MAP2, HOXA4, NEFH, FCN3, PAH, SNAP25, PALLD, ADCYAP1
